neuronopathy, distal hereditary motor, autosomal recessive 5
Homo sapiens, GenCC gene-disease validity submissions

Identifier: MONDO:0013947

Genes (2):
- DNAJB2 (DnaJ heat shock protein family (Hsp40) member B2): definitive (autosomal recessive, ClinGen) PMID:20395441 PMID:22522442; strong (autosomal recessive, Labcorp Genetics (formerly Invitae)) PMID:22522442 PMID:24627108; supportive (autosomal recessive, Orphanet) PMID:22522442; strong (autosomal recessive, PanelApp Australia) PMID:22522442 PMID:25274842
- VWA1 (von Willebrand factor A domain containing 1): supportive (autosomal recessive, Orphanet) PMID:33559681
